# ACSF3

Organism: Homo sapiens
Source: miEAA, NPInter precursor

microRNAs (3):
- hsa-mir-98
- hsa-mir-32
- hsa-mir-29c
